Organism: Homo sapiens
Source: DisGeNET, all sources
Class: Finding

Score 0.1 to 0.3 (9):
- F8 (coagulation factor VIII)
- F9 (coagulation factor IX)
- F13A1 (coagulation factor XIII A chain)
- F13B (coagulation factor XIII B chain)
- GATA1 (GATA binding protein 1)
- SERPINF2 (serpin family F member 2)
- VWF (von Willebrand factor)
- P2RY12 (purinergic receptor P2Y12)
- MCFD2 (multiple coagulation factor deficiency 2, ER cargo receptor complex subunit)

Disease: Persistent bleeding after trauma
UMLS: C1844374
